Organism: Homo sapiens
Source: Enrichr library Rummagene signatures
Set type: gene sets mined from supplementary tables of open-access papers
Resource: https://rummagene.com/

Labelled down (903):
AAGAB, AAMP, ABRAXAS2, ACP4, ACSL4, ACVR1B, ADD2, ADNP2, ADO, AEBP2, AFDN, AK2, AKAP6, AKIP1, AKR1A1, ALDH6A1, ALG1, ALG1L2, AMACR, ANK3, ANKRD11, ANKRD50, ANP32A, ANP32CP, ANTXR2,
ANXA5, AOC2, AP1G1, AP1S2, AP2B1, AP3M1, APH1A, APOC1, ARAF, ARFGAP3, ARHGAP1, ARHGEF39, ARID1A, ARID1B, ARID2, ARID5B, ARPC5, ARPP19, ASH1L, ASXL1, ATF1, ATF5, ATG9A, ATMIN, ATN1,
ATOH8, ATP2B1, ATP2C1, ATP5IF1, AUH, AZIN1, BAHCC1, BAZ1B, BCAP29, BCL2L11, BCL9, BICD1, BIRC5, BLTP1, BLZF1, BMP2K, BOD1, BOD1L2, BPTF, BRMS1, BRWD1, CA1, CACYBP, CALCOCO2, CALML4,
CAMK2N1, CAMKK1, CARHSP1, CASK, CASP8AP2, CAVIN1, CBFB, CBL, CC2D2A, CCAR1, CCAR2, CCDC169-SOHLH2, CCDC50, CCN1, CCNC, CCNE2, CCNF, CCNG2, CCNL1, CD209, CD276, CD3D, CD53, CD83, CDC14B,
CDC14C, CDC23, CDC25A, CDC42BPA, CDC42EP3, CDC42EP4, CDC73, CDCA5, CDCA7, CDH10, CDH26, CDK12, CDK4, CDK5R1, CDK6, CDK9, CDKAL1, CEBPZ, CECR2, CEP55, CEP57L1, CEP70, CERK, CERS5, CERS6,
CFAP418, CFL2, CHD9, CHEK1, CHKB, CHMP1B, CHST11, CHST12, CIB2, CIZ1, CKS1B, CLASP2, CLN3, CLPX, CMIP, CMPK1, CNIH4, CNKSR3, CNNM3, CNOT6, COA8, COL1A2, COL20A1, COL4A1, COL4A2,
COL6A5, COLGALT1, COMMD10, COPS7B, COX16, COX6C, CPEB2, CPPED1, CPSF6, CREB3L2, CRKL, CROT, CSK, CSMD2, CSNK1A1, CSPP1, CTDSP1, CTDSP2, CTDSPL, CTSB, CTSC, CTSH, CTSK, CWF19L1, CXCL12,
CYB5B, CYLC1, CYP2A13, CYP2A6, CYP2A7, CYREN, CYRIB, DCAF5, DCAF8, DCTN5, DDX10, DDX11, DDX11L8, DDX12P, DDX5, DENND1A, DERA, DGKD, DGKZ, DHRS13, DHRS3, DHX37, DHX9, DIPK1A, DLX4,
DNAH1, DNASE1L3, DNM1L, DOCK9, DOK7, DTX2, DUSP7, DYNLRB1, DZIP3, E2F3, E2F5, EBF3, ECHDC3, EEA1, EFHD2, EID2, EIF3M, EIF4ENIF1, ELAPOR1, ELAVL1, ELK3, ELK4, ELL3, ELP1, ELP4,
EMC1, EMD, ENC1, ENTPD4, ENY2, EPAS1, EPB41L4B, EPCAM, EPHB6, ERCC5, ERLIN1, ETV5, EXOSC6, FAIM, FAM111A, FAM117B, FAM13C, FAM162A, FAM178B, FAM204A, FAM20A, FAM227B, FAM76A, FAM89A, FANCC,
FARSB, FBXL7, FBXO42, FBXO9, FCF1, FDX1, FEM1A, FGD6, FGFR1OP2, FHIP2A, FLOT2, FN1, FNDC3B, FOSL1, FOXK2, FOXP1, FOXP2, FOXP4, FURIN, FUT2, FUT2BP, FUT8, GAB1, GABBR2, GAS2L3,
GATAD2A, GATB, GBE1, GCH1, GCLC, GET3, GINS1, GINS3, GLIPR1, GLIS2, GLUL, GMNN, GNAI2, GNB1, GNG4, GNL3L, GNPDA1, GOLGA1, GOSR2, GPALPP1, GPATCH2, GPATCH2L, GPC3, GPR180, GPR183,
GPSM2, GRIN2D, GRK3, GRN, GRSF1, GRWD1, GSPT2, GTF2F1, GXYLT1, HACD1, HACL2, HASPIN, HBP1, HCFC2, HDLBP, HEATR1, HEBP1, HECTD4, HERC4, HES1, HEY1, HFE, HGH1, HIP1R, HIRA,
HLA-DRB1, HLA-DRB3, HLA-DRB4, HLA-DRB5, HMMR, HNF4A, HNRNPD, HNRNPLL, HPS3, HPS4, HRH4, HSBP1, HSPA1B, HYCC2, ICAM1, IGF1, IGSF3, IKZF4, IL20RB, IL4R, IMPDH1, ING3, INO80C, INTS6, IRF2BP2,
IRF2BPL, ITFG2, ITGA5, ITPRID1, ITPRID2, JADE2, JPT1, KANSL1, KATNBL1, KCNC3, KCNC4, KCNH2, KIAA0930, KIAA1958, KIF5A, KIFC1, KIT, KLHL23, KLHL8, KPNA1, KRT2, LAMP2, LCLAT1, LDLRAP1, LEF1,
LEMD2, LEPR, LETM2, LGALS8, LHX4, LIMA1, LLPH, LMBR1L, LMNB1, LPGAT1, LRCH3, LRRC40, LRRC41, LRRC49, LRRC8C, LRRC8D, LRRC8E, LRRFIP2, LTBR, LUC7L2, LUZP1, MACF1, MAD2L2, MAF1, MAGT1,
MAML2, MAP1B, MAP2K1, MAP3K4, MAP4, MAP4K4, MAP7, MAPK1IP1L, MAPK8, MARCHF8, MASP1, MBD6, MCM3, MCTP2, MDM4, MED13L, MED14, MED16, MEPCE, MESD, METTL1, METTL13, MEX3A, MEX3C, MEX3D,
MFAP5, MGAT2, MICAL3, MID2, MIER2, MIGA1, MINK1, MKI67, MLLT1, MOB3A, MORC4, MOSMO, MOV10, MPV17L2, MPZL1, MRC2, MRPS2, MSANTD2, MSANTD3-TMEFF1, MSL2, MTCL2, MTMR2, MTMR9, MTRF1L, MTSS2,
MUC1, MXRA8, MYADM, MYB, MYBL2, MYCBP2, MYH9, MYO19, MYO1C, MYPOP, MYRF, MYSM1, NADSYN1, NAGPA, NAMPT, NAPEPLD, NASP, NCOA1, NDFIP2, NEK3, NF2, NFIC, NFIL3, NFRKB, NFYC,
NGLY1, NHLRC3, NIBAN2, NKTR, NMNAT2, NOCT, NOL10, NOTCH1, NQO1, NR3C1, NRF1, NRIP3, NSD3, NSF, NSG1, NSUN4, NUP210, NUP214, NUP50, NUP98, OGFOD2, OR2W3, ORAI3, OSER1, OTUD3,
OTX2, PACS1, PACS2, PAN3, PARD3B, PARP16, PARP6, PATZ1, PAX9, PBK, PBLD, PCBD2, PCDHGA4, PCED1B, PCGF2, PCM1, PCSK9, PCYOX1, PDCD4, PDE12, PDE4A, PDE4DIP, PDPR, PDRG1, PDXDC1,
PDXDC2P, PDXK, PEA15, PER2, PFKFB3, PGAP2, PGAP4, PGPEP1, PHACTR4, PHAX, PHB1, PHF19, PHF2, PHF20L1, PHF21A, PHKA1, PHLDA1, PIAS2, PIGF, PIK3CA, PIK3R1, PIKFYVE, PIN4, PIP4K2A, PIP5K1A,
PKD1, PLCG1, PLEKHA2, PLOD1, PLXNC1, PMF1, PMF1-BGLAP, PNPLA6, POFUT3, POFUT4, POLA2, POLR1E, POLR2A, POLR2C, POPDC1, POU2F1, PPIG, PPM1E, PPM1H, PPP1R11, PPP1R21, PPP3CC, PPP3R1, PPP6C, PPP6R3,
PRDM2, PRLR, PRPF4, PRR11, PRR16, PSMD5, PSMD7, PTHLH, PTK7, PTPRF, PTPRR, PXT1, QDPR, RAB11B, RAB11FIP5, RAB22A, RAB29, RAB40A, RAB40AL, RAB40B, RABIF, RAD50, RAD54L, RALA, RANBP1,
RAPGEF2, RARB, RB1CC1, RBBP9, RBM14, RBM14-RBM4, RBM22, RBM3, RBM33, RBM47, RBMS1, RC3H1, RCAN1, RDH11, REEP5, REPS2, RETREG1, REXO2, RFPL1, RFPL2, RFPL3, RFPL4A, RFPL4AL1, RFTN1, RGS8,
RHEB, RHEBL1, RHNO1, RIOK2, RNASEH1, RNASEH2B, RNF182, RNF44, RNGTT, RPAP1, RPF1, RPIA, RPL27A, RPP25, RPS15A, RPS27, RPUSD4, RRAGC, RRP1, RRP1B, RSF1, RTL6, RTL8A, RTL8B, RTL8C,
RUFY2, RUFY3, SACK1A, SAR1A, SATB2, SBF2, SCAPER, SDC4, SEC61A2, SEMA4B, SEMA4C, SEMA4G, SENP6, SEPTIN11, SEPTIN6, SETD3, SFMBT2, SFN, SFT2D1, SFT2D2, SGPL1, SGPP1, SH3GL1, SH3YL1, SIRT1,
SKI, SLC27A4, SLC29A1, SLC30A8, SLC33A1, SLC35E1, SLC35G1, SLC36A1, SLC39A14, SLC40A1, SLC45A4, SLC48A1, SLC5A3, SLC71A2, SLC7A1, SMAD3, SMAD4, SMG7, SMOX, SMU1, SNX12, SNX14, SNX24, SNX5, SOCS2,
SOHLH2, SORBS1, SOS2, SP1, SP6, SPCS2, SPEM1, SPG21, SPG7, SPRYD7, SPTBN2, SPTLC2, SREBF2, SRGAP2, SRR, SRRD, SSBP1, SSR3, ST3GAL4, ST7, STAR, STARD9, STAT5B, STING1, STK25,
STK38, STK38L, STK4, STRA6, STX3, SURF4, SUV39H1, SVIL, SYNCRIP, SYNJ2, SYT6, SZRD1, TAB2, TACR1, TAF3, TAF4B, TAF5, TANC1, TARDBP, TAS2R14, TAS2R19, TAS2R20, TAS2R30, TAS2R31, TAS2R33,
TAS2R36, TAS2R43, TAS2R45, TAS2R46, TAS2R50, TASOR2, TAX1BP1, TBC1D13, TBL1XR1, TBL2, TCF3, TCF7, TCF7L2, TET1, TFDP2, TFIP11, TGDS, TGFBRAP1, TGIF2, THAP12, TIAL1, TICRR, TIPE1, TLE6, TLK1,
TLR1, TMED8, TMEFF1, TMEM109, TMEM126B, TMEM140, TMEM184B, TMEM185A, TMEM243, TMEM43, TMEM97, TMSB10, TNFRSF12A, TNFRSF1A, TNPO1, TNRC18, TNXA, TNXB, TOM1L1, TOR1A, TP73, TPTE, TPTE2, TRAF5, TRAM2,
TRDN, TRIB1, TRIB2, TRIB3, TRIM14, TRMT2B, TRNP1, TSC1, TSEN15, TSHZ3, TSN, TSPAN31, TSPYL2, TTC19, TTC28, TTC7A, TTLL3, TUBB1, U2AF1, UBE2G2, UBE2I, UBE2K, UBE3B, UBN2, UBP1,
UBR5, UBXN10, UBXN2B, UGGT1, UGT8, UNG, URB1, URI1, USF2, USP12, USP3, USP31, USP34, USP9X, UVSSA, VAMP1, VAMP2, VAV2, VBP1, VGLL1, VILL, VIM, VMP1, VPS37B, VTI1B,
VWA3B, WDPCP, WDR27, WDR37, WDR4, WDR62, WDR74, WDR76, WIPI2, WNK1, WWOX, XPO5, YTHDC1, YWHAZ, ZC3H12C, ZC3H13, ZC3H7B, ZCCHC14, ZDHHC11, ZDHHC11B, ZDHHC3, ZFP36L2, ZFPL1, ZFYVE16, ZKSCAN8,
ZMYM2, ZMYND11, ZNF142, ZNF182, ZNF207, ZNF235, ZNF275, ZNF280C, ZNF281, ZNF282, ZNF354A, ZNF354B, ZNF395, ZNF638, ZNF652, ZNF653, ZNF670, ZNF711, ZNF830, ZNG1A, ZNG1B, ZNG1C, ZNG1E, ZNG1F, ZNRF3,
ZXDA, ZXDB, ZZZ3

Gene set: PMC3213160-pgen.1002363.s006.xls-K562 Down-regulated genes-Unnamed 2
Study: PMC3213160
